Organism: Drosophila melanogaster
Source: FlyEnrichr library GO Molecular Function 2018
Set type: genes annotated to a Gene Ontology molecular function

Genes (90):
- CG9014 (uncharacterized protein)
- Pex2 (Peroxin 2)
- Cul4 (Cullin 4)
- slmb (supernumerary limbs)
- gus (gustavus)
- CG4325 (uncharacterized protein)
- Ubr3 (Ubr3 ubiquitin ligase)
- ntc (nutcracker)
- CG4238 (uncharacterized protein)
- msl-2 (male-specific lethal 2)
- bon (bonus)
- mr (morula)
- CG4911 (uncharacterized protein)
- CG7747 (uncharacterized protein)
- ago (archipelago)
- Ubc4 (Ubiquitin conjugating enzyme 4)
- CG3356 (uncharacterized protein)
- Cnot4 (CCR4-NOT transcription complex subunit 4)
- Fem-1 (Fem-1)
- CG7707 (uncharacterized protein)
- Ubc84D (Ubiquitin conjugating enzyme 84D)
- pall (pallbearer)
- Roc2 (Regulator of cullins 2)
- CG12520 (uncharacterized protein)
- Vhl (von Hippel-Lindau)
- Iru (Iruka)
- Fbxo42 (F-box protein 42)
- Cul3 (Cullin 3)
- Kaz (Katazuke)
- Kpc1 (Kip1 ubiquitination-promoting complex subunit 1)
- CG13481 (uncharacterized protein)
- CG32221 (uncharacterized protein)
- CG16781 (uncharacterized protein)
- hiw (highwire)
- Nse1 (Non-SMC element 1)
- Trc8 (TRC8 ring finger protein)
- mura (murashka)
- elgi (early girl)
- sordd2 (suppression of retinal degeneration disease 1 upon overexpression 2)
- Rchy1 (Ring finger and CHY zinc finger domain containing 1)
- CG11658 (uncharacterized protein)
- CG5555 (uncharacterized protein)
- Cul1 (Cullin 1)
- sinah (sina homologue)
- CG33552 (uncharacterized protein)
- hyd (hyperplastic discs)
- STUB1 (STIP1 homology and U-box containing protein 1)
- ari-2 (ariadne 2)
- CG15814 (uncharacterized protein)
- CG10916 (uncharacterized protein)
- Fbl6 (F-box and leucine-rich repeat protein 6)
- Mkrn1 (Makorin 1)
- CG32369 (uncharacterized protein)
- fsd (fates-shifted)
- CG8272 (uncharacterized protein)
- nopo (no poles)
- Ubc6 (Ubiquitin conjugating enzyme 6)
- CG14937 (uncharacterized protein)
- Fbxl7 (F-box and leucine-rich repeat protein 7)
- Cul2 (Cullin 2)
- Cbl (Cbl proto-oncogene)
- Prp19 (Pre-RNA processing factor 19)
- CG17991 (uncharacterized protein)
- shtd (shattered)
- Fsn (F-box synaptic protein)
- Ltn1 (Listerin E3 ubiquitin protein ligase 1)
- CG5440 (uncharacterized protein)
- FipoQ (F-box involved in polyQ pathogenesis)
- CG18605 (uncharacterized protein)
- CG12099 (uncharacterized protein)
- ari-1 (ariadne 1)
- Cul5 (Cullin 5)
- Fbxl4 (F box and leucine-rich-repeat gene 4)
- Traf6 (TNF-receptor-associated factor 6)
- CG9003 (uncharacterized protein)
- CG7376 (uncharacterized protein)
- qin (qin)
- CG12084 (uncharacterized protein)
- Pli (Pellino)
- CG8910 (uncharacterized protein)
- mus302 (mutagen-sensitive 302)
- Ubr1 (Ubr1 ubiquitin ligase)
- Ubc7 (Ubiquitin conjugating enzyme 7)
- CG2924 (uncharacterized protein)
- roq (roquin)
- CG12402 (uncharacterized protein)
- wech (wech)
- CG3473 (uncharacterized protein)
- CG7148 (uncharacterized protein)
- Ubc2 (Ubiquitin conjugating enzyme 2)

Gene list: CG9316
